Gene list: Familial Encephalopathy With Neuroserpin Inclusion Bodies
Species: Homo sapiens
Database: Harmonizome dataset DisGeNET Gene-Disease Associations
Description: A neurodegenerative disease that is characterized by intraneuronal inclusions of mutant neuroserpin resulting in progressive encephalopathy, dementia and seizures and has_material_basis_in a mutation in the SERPINI1 gene inherited in an in autosomal dominant pattern. (Human Disease Ontology, DOID_0050831)
Link: https://www.disgenet.org/browser/0/1/0/C1858680
Set type: disease
Association: gene-disease associations curated from genetic association studies
Measurement: genetic association by data aggregation from genome-wide association and other genetic association studies

Genes (7):
HSP90B1 HSPA5 MAPT PSEN1 PSEN2 SERPINA1 SERPINI1
